# T-B+ severe combined immunodeficiency due to gamma chain deficiency

Organism: Homo sapiens
Source: GenCC gene-disease validity submissions

Genes (1):
- IL2RG (interleukin 2 receptor subunit gamma): definitive (x-linked, Ambry Genetics); definitive (x-linked, ClinGen) PMID:7632950 PMID:7697543; strong (x-linked, Labcorp Genetics (formerly Invitae)) PMID:9058718 PMID:10794430; definitive (x-linked, Myriad Women's Health); 3 more

Identifier: MONDO:0010315
